hsa-miR-3200-3p
Homo sapiens, Harmonizome dataset MiRTarBase microRNA Targets

Link: http://mirtarbase.mbc.nctu.edu.tw/php/detail.php?mirtid=MIRT052815
Set type: microRNA
Association: target gene-microRNA associations from low-throughput or high-throughput microRNA targeting studies
Measurement: association by data aggregation

Genes (13):
DDB1, RPL23, SSRP1, TPT1, CAD, MCM3AP, CDC37, PPIA, ATP6V1E2, NSUN4, STX2, RPSA, EXOC4
